# ornithine decarboxylase activator activity (GO:0042978)

Organism: Homo sapiens
Source: miEAA, GO Annotations indirect mature

microRNAs (35):
hsa-miR-30d-5p, hsa-miR-4677-5p, hsa-miR-380-3p, hsa-miR-30e-5p, hsa-miR-22-5p, hsa-miR-2116-5p, hsa-miR-19b-3p, hsa-miR-6501-5p, hsa-miR-4271, hsa-miR-297, hsa-miR-30b-5p, hsa-miR-2110, hsa-miR-379-3p, hsa-miR-578, hsa-miR-30c-5p, hsa-miR-744-3p, hsa-miR-151a-3p, hsa-miR-124-5p, hsa-miR-19a-3p, hsa-miR-186-5p, hsa-miR-3149, hsa-miR-17-5p, hsa-miR-6780b-5p, hsa-miR-633, hsa-miR-4495,
hsa-miR-192-3p, hsa-miR-30a-5p, hsa-miR-4423-5p, hsa-miR-411-3p, hsa-miR-567, hsa-miR-4725-3p, hsa-miR-433-3p, hsa-miR-643, hsa-miR-4506, hsa-miR-675-3p
